Transcription factor: AT3G24120 (part 5 of 7)
Species: Arabidopsis thaliana
Database: AGRIS AtRegNet

DAP-seq targets, PMID 27203113, continued:
AT4G36590, AT4G36600, AT4G36610, AT4G36635, AT4G36640, AT4G36648, AT4G36700, AT4G36790, AT4G36791, AT4G36808, AT4G36820, AT4G36840, AT4G36850, AT4G36860, AT4G36925, AT4G36945, AT4G36960, AT4G36970, AT4G36980, AT4G37022, AT4G37080, AT4G37090, AT4G37095, AT4G37100, AT4G37110,
AT4G37130, AT4G37175, AT4G37180, AT4G37210, AT4G37220, AT4G37230, AT4G37235, AT4G37240, AT4G37250, AT4G37280, AT4G37290, AT4G37295, AT4G37380, AT4G37420, AT4G37440, AT4G37445, AT4G37480, AT4G37483, AT4G37520, AT4G37550, AT4G37553, AT4G37560, AT4G37608, AT4G37660, AT4G37685,
AT4G37700, AT4G37705, AT4G37710, AT4G37810, AT4G37820, AT4G37850, AT4G37880, AT4G37900, AT4G37950, AT4G38010, AT4G38030, AT4G38040, AT4G38050, AT4G38060, AT4G38070, AT4G38100, AT4G38120, AT4G38200, AT4G38225, AT4G38280, AT4G38290, AT4G38340, AT4G38350, AT4G38370, AT4G38495,
AT4G38500, AT4G38520, AT4G38540, AT4G38552, AT4G38560, AT4G38650, AT4G38670, AT4G38690, AT4G38700, AT4G38710, AT4G38760, AT4G38780, AT4G38870, AT4G38890, AT4G38900, AT4G38930, AT4G38932, AT4G38940, AT4G38950, AT4G38980, AT4G39050, AT4G39060, AT4G39110, AT4G39140, AT4G39150,
AT4G39170, AT4G39195, AT4G39240, AT4G39270, AT4G39280, AT4G39300, AT4G39345, AT4G39360, AT4G39361, AT4G39420, AT4G39470, AT4G39520, AT4G39530, AT4G39550, AT4G39590, AT4G39600, AT4G39630, AT4G39675, AT4G39690, AT4G39700, AT4G39720, AT4G39780, AT4G39810, AT4G39830, AT4G39838,
AT4G39840, AT4G39860, AT4G39880, AT4G39900, AT4G39930, AT4G39970, AT4G40000, AT4G40020, AT4G40040, AT4G40042, AT4G40045, AT4G40050, AT4G40065, AT4G40070, AT4G40080, AT5G01010, AT5G01030, AT5G01090, AT5G01110, AT5G01130, AT5G01150, AT5G01160, AT5G01170, AT5G01175, AT5G01200,
AT5G01210, AT5G01215, AT5G01225, AT5G01230, AT5G01280, AT5G01290, AT5G01300, AT5G01320, AT5G01350, AT5G01380, AT5G01390, AT5G01440, AT5G01460, AT5G01542, AT5G01595, AT5G01610, AT5G01670, AT5G01700, AT5G01732, AT5G01734, AT5G01740, AT5G01750, AT5G01800, AT5G01881, AT5G01890,
AT5G01910, AT5G01940, AT5G01960, AT5G01970, AT5G01990, AT5G02025, AT5G02050, AT5G02070, AT5G02080, AT5G02090, AT5G02140, AT5G02170, AT5G02180, AT5G02210, AT5G02220, AT5G02230, AT5G02240, AT5G02350, AT5G02370, AT5G02385, AT5G02420, AT5G02435, AT5G02440, AT5G02450, AT5G02460,
AT5G02480, AT5G02520, AT5G02530, AT5G02540, AT5G02570, AT5G02580, AT5G02590, AT5G02610, AT5G02650, AT5G02690, AT5G02700, AT5G02730, AT5G02760, AT5G02830, AT5G02850, AT5G02860, AT5G02890, AT5G02910, AT5G02930, AT5G02940, AT5G02950, AT5G02960, AT5G02970, AT5G02980, AT5G03000,
AT5G03030, AT5G03050, AT5G03060, AT5G03100, AT5G03110, AT5G03120, AT5G03140, AT5G03250, AT5G03320, AT5G03330, AT5G03350, AT5G03360, AT5G03370, AT5G03377, AT5G03380, AT5G03390, AT5G03400, AT5G03406, AT5G03420, AT5G03430, AT5G03435, AT5G03440, AT5G03450, AT5G03460, AT5G03480,
AT5G03490, AT5G03545, AT5G03560, AT5G03580, AT5G03620, AT5G03640, AT5G03660, AT5G03668, AT5G03700, AT5G03705, AT5G03750, AT5G03775, AT5G03795, AT5G03830, AT5G03870, AT5G03880, AT5G03890, AT5G03930, AT5G03944, AT5G03970, AT5G03995, AT5G04000, AT5G04010, AT5G04020, AT5G04030,
AT5G04045, AT5G04050, AT5G04070, AT5G04080, AT5G04090, AT5G04120, AT5G04235, AT5G04310, AT5G04320, AT5G04347, AT5G04380, AT5G04386, AT5G04420, AT5G04440, AT5G04460, AT5G04480, AT5G04520, AT5G04610, AT5G04670, AT5G04680, AT5G04690, AT5G04700, AT5G04730, AT5G04780, AT5G04830,
AT5G04860, AT5G04880, AT5G04885, AT5G04910, AT5G04920, AT5G04970, AT5G04980, AT5G05010, AT5G05050, AT5G05060, AT5G05070, AT5G05100, AT5G05130, AT5G05140, AT5G05180, AT5G05190, AT5G05200, AT5G05220, AT5G05280, AT5G05282, AT5G05310, AT5G05320, AT5G05330, AT5G05350, AT5G05360,
AT5G05365, AT5G05400, AT5G05450, AT5G05480, AT5G05510, AT5G05520, AT5G05530, AT5G05570, AT5G05598, AT5G05640, AT5G05670, AT5G05720, AT5G05790, AT5G05800, AT5G05820, AT5G05830, AT5G05840, AT5G05910, AT5G05945, AT5G05965, AT5G05990, AT5G06030, AT5G06043, AT5G06050, AT5G06060,
AT5G06110, AT5G06120, AT5G06125, AT5G06165, AT5G06190, AT5G06260, AT5G06278, AT5G06330, AT5G06350, AT5G06360, AT5G06370, AT5G06380, AT5G06400, AT5G06410, AT5G06420, AT5G06440, AT5G06450, AT5G06470, AT5G06520, AT5G06540, AT5G06560, AT5G06590, AT5G06610, AT5G06630, AT5G06670,
AT5G06700, AT5G06730, AT5G06740, AT5G06790, AT5G06800, AT5G06830, AT5G06865, AT5G06890, AT5G06970, AT5G06980, AT5G06990, AT5G07020, AT5G07040, AT5G07152, AT5G07160, AT5G07170, AT5G07215, AT5G07225, AT5G07230, AT5G07310, AT5G07322, AT5G07360, AT5G07380, AT5G07420, AT5G07490,
AT5G07580, AT5G07590, AT5G07610, AT5G07620, AT5G07625, AT5G07640, AT5G07670, AT5G07710, AT5G07730, AT5G07740, AT5G07760, AT5G07770, AT5G07790, AT5G07810, AT5G07850, AT5G07900, AT5G07910, AT5G07940, AT5G07950, AT5G07960, AT5G07970, AT5G07980, AT5G08010, AT5G08075, AT5G08090,
AT5G08110, AT5G08200, AT5G08220, AT5G08250, AT5G08270, AT5G08310, AT5G08315, AT5G08360, AT5G08391, AT5G08415, AT5G08420, AT5G08430, AT5G08440, AT5G08450, AT5G08460, AT5G08480, AT5G08500, AT5G08520, AT5G08540, AT5G08570, AT5G08580, AT5G08630, AT5G08650, AT5G08695, AT5G08720,
AT5G08750, AT5G09210, AT5G09225, AT5G09240, AT5G09270, AT5G09290, AT5G09300, AT5G09310, AT5G09345, AT5G09370, AT5G09390, AT5G09430, AT5G09443, AT5G09445, AT5G09450, AT5G09460, AT5G09461, AT5G09462, AT5G09463, AT5G09480, AT5G09560, AT5G09570, AT5G09620, AT5G09630, AT5G09655,
AT5G09670, AT5G09672, AT5G09700, AT5G09711, AT5G09720, AT5G09770, AT5G09795, AT5G09800, AT5G09820, AT5G09840, AT5G09850, AT5G09880, AT5G09890, AT5G09910, AT5G09940, AT5G09960, AT5G09995, AT5G10020, AT5G10040, AT5G10080, AT5G10110, AT5G10120, AT5G10130, AT5G10150, AT5G10200,
AT5G10210, AT5G10278, AT5G10290, AT5G10310, AT5G10320, AT5G10340, AT5G10390, AT5G10410, AT5G10420, AT5G10455, AT5G10460, AT5G10504, AT5G10580, AT5G10620, AT5G10630, AT5G10650, AT5G10690, AT5G10700, AT5G10730, AT5G10740, AT5G10750, AT5G10770, AT5G10780, AT5G10850, AT5G10890,
AT5G10946, AT5G10950, AT5G10960, AT5G10970, AT5G10980, AT5G10990, AT5G11010, AT5G11020, AT5G11027, AT5G11070, AT5G11080, AT5G11090, AT5G11130, AT5G11140, AT5G11220, AT5G11230, AT5G11240, AT5G11242, AT5G11250, AT5G11290, AT5G11310, AT5G11325, AT5G11350, AT5G11360, AT5G11400,
AT5G11410, AT5G11416, AT5G11425, AT5G11460, AT5G11470, AT5G11480, AT5G11490, AT5G11500, AT5G11560, AT5G11580, AT5G11600, AT5G11610, AT5G11620, AT5G11650, AT5G11660, AT5G11700, AT5G11720, AT5G11730, AT5G11750, AT5G11770, AT5G11810, AT5G11850, AT5G11880, AT5G11900, AT5G11910,
AT5G11930, AT5G11940, AT5G11960, AT5G11970, AT5G12000, AT5G12010, AT5G12040, AT5G12060, AT5G12070, AT5G12085, AT5G12090, AT5G12100, AT5G12110, AT5G12120, AT5G12150, AT5G12190, AT5G12220, AT5G12236, AT5G12260, AT5G12270, AT5G12280, AT5G12300, AT5G12323, AT5G12350, AT5G12360,
AT5G12400, AT5G12410, AT5G12420, AT5G12450, AT5G12470, AT5G12850, AT5G12880, AT5G12920, AT5G12940, AT5G12950, AT5G12960, AT5G12970, AT5G12980, AT5G13070, AT5G13090, AT5G13130, AT5G13140, AT5G13181, AT5G13210, AT5G13240, AT5G13250, AT5G13260, AT5G13310, AT5G13340, AT5G13400,
AT5G13410, AT5G13430, AT5G13440, AT5G13475, AT5G13485, AT5G13500, AT5G13520, AT5G13548, AT5G13560, AT5G13590, AT5G13600, AT5G13610, AT5G13620, AT5G13660, AT5G13720, AT5G13760, AT5G13770, AT5G13780, AT5G13917, AT5G13920, AT5G13940, AT5G13980, AT5G14020, AT5G14035, AT5G14080,
AT5G14110, AT5G14120, AT5G14130, AT5G14140, AT5G14150, AT5G14210, AT5G14230, AT5G14240, AT5G14260, AT5G14280, AT5G14330, AT5G14370, AT5G14390, AT5G14430, AT5G14450, AT5G14480, AT5G14500, AT5G14520, AT5G14530, AT5G14560, AT5G14580, AT5G14590, AT5G14610, AT5G14650, AT5G14680,
AT5G14690, AT5G14700, AT5G14710, AT5G14720, AT5G14730, AT5G14770, AT5G14790, AT5G14850, AT5G14860, AT5G14880, AT5G14890, AT5G14900, AT5G14910, AT5G14940, AT5G14980, AT5G15000, AT5G15010, AT5G15030, AT5G15050, AT5G15070, AT5G15080, AT5G15120, AT5G15140, AT5G15175, AT5G15220,
AT5G15270, AT5G15320, AT5G15360, AT5G15390, AT5G15400, AT5G15420, AT5G15480, AT5G15500, AT5G15510, AT5G15546, AT5G15550, AT5G15570, AT5G15610, AT5G15620, AT5G15640, AT5G15660, AT5G15670, AT5G15680, AT5G15690, AT5G15710, AT5G15725, AT5G15750, AT5G15790, AT5G15810, AT5G15845,
AT5G15870, AT5G15880, AT5G15940, AT5G15950, AT5G15980, AT5G15995, AT5G16010, AT5G16030, AT5G16040, AT5G16060, AT5G16070, AT5G16090, AT5G16100, AT5G16110, AT5G16120, AT5G16130, AT5G16160, AT5G16170, AT5G16200, AT5G16210, AT5G16220, AT5G16230, AT5G16240, AT5G16300, AT5G16330,
AT5G16336, AT5G16380, AT5G16410, AT5G16420, AT5G16450, AT5G16453, AT5G16460, AT5G16470, AT5G16520, AT5G16550, AT5G16590, AT5G16610, AT5G16650, AT5G16660, AT5G16720, AT5G16730, AT5G16740, AT5G16810, AT5G16860, AT5G16870, AT5G16880, AT5G16890, AT5G16900, AT5G16930, AT5G16940,
AT5G16950, AT5G16960, AT5G17000, AT5G17010, AT5G17070, AT5G17073, AT5G17090, AT5G17120, AT5G17130, AT5G17150, AT5G17210, AT5G17250, AT5G17262, AT5G17270, AT5G17340, AT5G17410, AT5G17440, AT5G17460, AT5G17470, AT5G17510, AT5G17560, AT5G17570, AT5G17580, AT5G17590, AT5G17600,
AT5G17610, AT5G17650, AT5G17660, AT5G17680, AT5G17700, AT5G17725, AT5G17740, AT5G17760, AT5G17780, AT5G17795, AT5G17840, AT5G17900, AT5G17910, AT5G17930, AT5G17950, AT5G17970, AT5G17980, AT5G18015, AT5G18037, AT5G18040, AT5G18150, AT5G18180, AT5G18190, AT5G18200, AT5G18202,
AT5G18220, AT5G18245, AT5G18250, AT5G18255, AT5G18260, AT5G18310, AT5G18320, AT5G18330, AT5G18340, AT5G18360, AT5G18362, AT5G18370, AT5G18390, AT5G18400, AT5G18407, AT5G18420, AT5G18470, AT5G18490, AT5G18510, AT5G18525, AT5G18540, AT5G18550, AT5G18600, AT5G18610, AT5G18630,
AT5G18633, AT5G18650, AT5G18710, AT5G18720, AT5G18730, AT5G18740, AT5G18750, AT5G18755, AT5G18780, AT5G18850, AT5G18880, AT5G18910, AT5G18940, AT5G18950, AT5G18970, AT5G18980, AT5G19030, AT5G19050, AT5G19090, AT5G19095, AT5G19097, AT5G19130, AT5G19151, AT5G19165, AT5G19170,
AT5G19172, AT5G19210, AT5G19221, AT5G19240, AT5G19250, AT5G19257, AT5G19290, AT5G19340, AT5G19350, AT5G19390, AT5G19420, AT5G19430, AT5G19440, AT5G19480, AT5G19485, AT5G19500, AT5G19540, AT5G19570, AT5G19630, AT5G19640, AT5G19680, AT5G19700, AT5G19710, AT5G19720, AT5G19730,
AT5G19740, AT5G19750, AT5G19760, AT5G19800, AT5G19810, AT5G19830, AT5G19840, AT5G19875, AT5G19880, AT5G19900, AT5G19950, AT5G19970, AT5G20030, AT5G20050, AT5G20060, AT5G20080, AT5G20090, AT5G20100, AT5G20110, AT5G20160, AT5G20165, AT5G20170, AT5G20180, AT5G20190, AT5G20200,
AT5G20220, AT5G20225, AT5G20290, AT5G20310, AT5G20370, AT5G20390, AT5G20447, AT5G20560, AT5G20610, AT5G20640, AT5G20670, AT5G20700, AT5G20736, AT5G20760, AT5G20770, AT5G20790, AT5G20810, AT5G20820, AT5G20840, AT5G20870, AT5G20880, AT5G20885, AT5G20890, AT5G20940, AT5G20970,
AT5G21020, AT5G21050, AT5G21060, AT5G21080, AT5G21090, AT5G21110, AT5G21130, AT5G21222, AT5G21535, AT5G21910, AT5G21940, AT5G21950, AT5G22020, AT5G22070, AT5G22080, AT5G22090, AT5G22120, AT5G22140, AT5G22160, AT5G22200, AT5G22210, AT5G22270, AT5G22315, AT5G22340, AT5G22390,
AT5G22400, AT5G22440, AT5G22450, AT5G22460, AT5G22470, AT5G22480, AT5G22490, AT5G22530, AT5G22540, AT5G22550, AT5G22590, AT5G22600, AT5G22608, AT5G22610, AT5G22680, AT5G22700, AT5G22720, AT5G22730, AT5G22760, AT5G22780, AT5G22791, AT5G22792, AT5G22794, AT5G22810, AT5G22840,
AT5G22850, AT5G22860, AT5G22870, AT5G22890, AT5G22920, AT5G22930, AT5G22960, AT5G23035, AT5G23100, AT5G23110, AT5G23155, AT5G23170, AT5G23235, AT5G23340, AT5G23380, AT5G23390, AT5G23400, AT5G23430, AT5G23460, AT5G23470, AT5G23480, AT5G23490, AT5G23510, AT5G23540, AT5G23575,
AT5G23600, AT5G23610, AT5G23650, AT5G23665, AT5G23690, AT5G23700, AT5G23710, AT5G23750, AT5G23830, AT5G23840, AT5G23850, AT5G23890, AT5G23900, AT5G23910, AT5G23920, AT5G23930, AT5G23955, AT5G23970, AT5G24000, AT5G24040, AT5G24050, AT5G24060, AT5G24080, AT5G24100, AT5G24165,
AT5G24180, AT5G24190, AT5G24200, AT5G24210, AT5G24230, AT5G24240, AT5G24250, AT5G24260, AT5G24316, AT5G24318, AT5G24320, AT5G24340, AT5G24350, AT5G24352, AT5G24390, AT5G24460, AT5G24480, AT5G24500, AT5G24557, AT5G24580, AT5G24593, AT5G24600, AT5G24620, AT5G24650, AT5G24680,
AT5G24690, AT5G24710, AT5G24735, AT5G24740, AT5G24750, AT5G24775, AT5G24810, AT5G24830, AT5G24840, AT5G24870, AT5G24890, AT5G24915, AT5G24940, AT5G24970, AT5G25000, AT5G25010, AT5G25045, AT5G25050, AT5G25070, AT5G25100, AT5G25102, AT5G25170, AT5G25210, AT5G25260, AT5G25265,
AT5G25270, AT5G25280, AT5G25290, AT5G25300, AT5G25310, AT5G25320, AT5G25330, AT5G25340, AT5G25400, AT5G25410, AT5G25415, AT5G25420, AT5G25425, AT5G25430, AT5G25440, AT5G25475, AT5G25490, AT5G25500, AT5G25530, AT5G25550, AT5G25560, AT5G25570, AT5G25580, AT5G25590, AT5G25615,
AT5G25625, AT5G25630, AT5G25750, AT5G25752, AT5G25754, AT5G25790, AT5G25800, AT5G25820, AT5G25840, AT5G25850, AT5G25860, AT5G25920, AT5G25930, AT5G25960, AT5G25970, AT5G26010, AT5G26015, AT5G26020, AT5G26060, AT5G26070, AT5G26080, AT5G26090, AT5G26114, AT5G26146, AT5G26150,
AT5G26190, AT5G26200, AT5G26220, AT5G26250, AT5G26280, AT5G26286, AT5G26290, AT5G26300, AT5G26320, AT5G26330, AT5G26590, AT5G26600, AT5G26610, AT5G26617, AT5G26620, AT5G26622, AT5G26670, AT5G26673, AT5G26690, AT5G26692, AT5G26710, AT5G26720, AT5G26730, AT5G26731, AT5G26749,
AT5G26760, AT5G26770, AT5G26775, AT5G26800, AT5G26830, AT5G26840, AT5G26990, AT5G27010, AT5G27020, AT5G27095, AT5G27110, AT5G27220, AT5G27230, AT5G27247, AT5G27280, AT5G27290, AT5G27300, AT5G27345, AT5G27370, AT5G27395, AT5G27460, AT5G27480, AT5G27490, AT5G27505, AT5G27510,
AT5G27530, AT5G27550, AT5G27650, AT5G27690, AT5G27700, AT5G27710, AT5G27715, AT5G27730, AT5G27750, AT5G27760, AT5G27770, AT5G27771, AT5G27800, AT5G27810, AT5G27845, AT5G27860, AT5G27870, AT5G27880, AT5G27895, AT5G27900, AT5G27902, AT5G27905, AT5G27920, AT5G27925, AT5G27930,
AT5G27947, AT5G27950, AT5G27967, AT5G27970, AT5G27980, AT5G27990, AT5G28010, AT5G28040, AT5G28050, AT5G28053, AT5G28065, AT5G28067, AT5G28085, AT5G28143, AT5G28145, AT5G28150, AT5G28170, AT5G28180, AT5G28190, AT5G28200, AT5G28210, AT5G28220, AT5G28225, AT5G28240, AT5G28253,
AT5G28260, AT5G28262, AT5G28280, AT5G28285, AT5G28288, AT5G28295, AT5G28300, AT5G28310, AT5G28405, AT5G28410, AT5G28415, AT5G28442, AT5G28464, AT5G28465, AT5G28469, AT5G28470, AT5G28495, AT5G28497, AT5G28500, AT5G28520, AT5G28523, AT5G28535, AT5G28545, AT5G28550, AT5G28580,
AT5G28590, AT5G28596, AT5G28605, AT5G28615, AT5G28620, AT5G28627, AT5G28635, AT5G28637, AT5G28641, AT5G28642, AT5G28643, AT5G28662, AT5G28672, AT5G28692, AT5G28698, AT5G28710, AT5G28720, AT5G28740, AT5G28760, AT5G28765, AT5G28776, AT5G28780, AT5G28821, AT5G28830, AT5G28850,
AT5G28860, AT5G28870, AT5G28880, AT5G28886, AT5G28894, AT5G28900, AT5G28920, AT5G28926, AT5G28928, AT5G28930, AT5G28935, AT5G28937, AT5G28940, AT5G28960, AT5G29030, AT5G29043, AT5G29050, AT5G29562, AT5G29577, AT5G29602, AT5G29624, AT5G29635, AT5G29807, AT5G30060, AT5G30276,
AT5G30406, AT5G30440, AT5G30460, AT5G30490, AT5G30520, AT5G30584, AT5G31536, AT5G31804, AT5G31821, AT5G31909, AT5G31962, AT5G32002, AT5G32042, AT5G32440, AT5G32450, AT5G32460, AT5G32470, AT5G32471, AT5G32519, AT5G32596, AT5G32605, AT5G32613, AT5G32630, AT5G32654, AT5G32690,
AT5G32800, AT5G32900, AT5G32925, AT5G32950, AT5G32975, AT5G33075, AT5G33100, AT5G33175, AT5G33240, AT5G33253, AT5G33270, AT5G33280, AT5G33300, AT5G33306, AT5G33365, AT5G33370, AT5G33380, AT5G33382, AT5G33392, AT5G33393, AT5G33399, AT5G33410, AT5G33415, AT5G33420, AT5G33432,
AT5G33436, AT5G33715, AT5G33806, AT5G33990, AT5G34431, AT5G34460, AT5G34560, AT5G34780, AT5G34832, AT5G34833, AT5G34846, AT5G34847, AT5G34851, AT5G34852, AT5G34854, AT5G34858, AT5G34860, AT5G34865, AT5G34868, AT5G34869, AT5G34871, AT5G34882, AT5G34930, AT5G34965, AT5G35061,
AT5G35090, AT5G35110, AT5G35111, AT5G35130, AT5G35170, AT5G35180, AT5G35207, AT5G35230, AT5G35240, AT5G35290, AT5G35310, AT5G35331, AT5G35332, AT5G35334, AT5G35340, AT5G35341, AT5G35344, AT5G35353, AT5G35356, AT5G35370, AT5G35375, AT5G35400, AT5G35413, AT5G35416, AT5G35420,
AT5G35425, AT5G35430, AT5G35460, AT5G35475, AT5G35480, AT5G35510, AT5G35526, AT5G35535, AT5G35540, AT5G35555, AT5G35580, AT5G35601, AT5G35603, AT5G35604, AT5G35607, AT5G35608, AT5G35610, AT5G35631, AT5G35660, AT5G35680, AT5G35688, AT5G35690, AT5G35695, AT5G35698, AT5G35710,
AT5G35720, AT5G35725, AT5G35732, AT5G35738, AT5G35740, AT5G35753, AT5G35777, AT5G35780, AT5G35796, AT5G35798, AT5G35800, AT5G35805, AT5G35810, AT5G35870, AT5G35890, AT5G35910, AT5G35912, AT5G35926, AT5G35930, AT5G35932, AT5G35935, AT5G35940, AT5G35950, AT5G35960, AT5G35965,
AT5G35970, AT5G35995, AT5G36000, AT5G36100, AT5G36125, AT5G36160, AT5G36190, AT5G36210, AT5G36223, AT5G36226, AT5G36228, AT5G36230, AT5G36240, AT5G36260, AT5G36290, AT5G36296, AT5G36900, AT5G36903, AT5G36905, AT5G36930, AT5G36935, AT5G36937, AT5G36960, AT5G36980, AT5G37000,
AT5G37010, AT5G37030, AT5G37070, AT5G37072, AT5G37080, AT5G37120, AT5G37130, AT5G37145, AT5G37160, AT5G37170, AT5G37240, AT5G37270, AT5G37280, AT5G37290, AT5G37310, AT5G37320, AT5G37351, AT5G37360, AT5G37381, AT5G37400, AT5G37410, AT5G37420, AT5G37430, AT5G37442, AT5G37445,
AT5G37460, AT5G37470, AT5G37473, AT5G37474, AT5G37475, AT5G37478, AT5G37490, AT5G37520, AT5G37530, AT5G37540, AT5G37550, AT5G37570, AT5G37590, AT5G37650, AT5G37670, AT5G37690, AT5G37710, AT5G37730, AT5G37740, AT5G37760, AT5G37790, AT5G37795, AT5G37840, AT5G37870, AT5G37872,
AT5G37890, AT5G37900, AT5G37910, AT5G37920, AT5G37930, AT5G37950, AT5G37960, AT5G37980, AT5G37990, AT5G38005, AT5G38010, AT5G38020, AT5G38030, AT5G38035, AT5G38070, AT5G38090, AT5G38180, AT5G38195, AT5G38197, AT5G38200, AT5G38210, AT5G38212, AT5G38220, AT5G38230, AT5G38240,
AT5G38260, AT5G38270, AT5G38275, AT5G38300, AT5G38310, AT5G38320, AT5G38340, AT5G38344, AT5G38350, AT5G38370, AT5G38378, AT5G38380, AT5G38390, AT5G38396, AT5G38400, AT5G38460, AT5G38490, AT5G38520, AT5G38550, AT5G38565, AT5G38570, AT5G38580, AT5G38590, AT5G38600, AT5G38640,
AT5G38650, AT5G38680, AT5G38700, AT5G38710, AT5G38720, AT5G38730, AT5G38750, AT5G38780, AT5G38790, AT5G38820, AT5G38840, AT5G38870, AT5G38895, AT5G38900, AT5G38920, AT5G38940, AT5G38960, AT5G38975, AT5G38980, AT5G38990, AT5G39000, AT5G39010, AT5G39020, AT5G39030, AT5G39090,
AT5G39220, AT5G39230, AT5G39240, AT5G39330, AT5G39350, AT5G39380, AT5G39390, AT5G39410, AT5G39430, AT5G39450, AT5G39460, AT5G39471, AT5G39473, AT5G39490, AT5G39560, AT5G39590, AT5G39600, AT5G39670, AT5G39770, AT5G39785, AT5G39790, AT5G39850, AT5G39861, AT5G39865, AT5G39870,
AT5G39890, AT5G39895, AT5G39900, AT5G39940, AT5G39960, AT5G39970, AT5G39980, AT5G39990, AT5G40020, AT5G40030, AT5G40040, AT5G40060, AT5G40090, AT5G40100, AT5G40110, AT5G40140, AT5G40150, AT5G40190, AT5G40250, AT5G40270, AT5G40290, AT5G40300, AT5G40310, AT5G40316, AT5G40320,
AT5G40348, AT5G40382, AT5G40400, AT5G40405, AT5G40410, AT5G40450, AT5G40460, AT5G40470, AT5G40490, AT5G40510, AT5G40530, AT5G40570, AT5G40595, AT5G40630, AT5G40660, AT5G40670, AT5G40680, AT5G40690, AT5G40700, AT5G40710, AT5G40750, AT5G40790, AT5G40800, AT5G40810, AT5G40830,
AT5G40855, AT5G40860, AT5G40880, AT5G40900, AT5G40910, AT5G40920, AT5G40960, AT5G41020, AT5G41050, AT5G41100, AT5G41109, AT5G41110, AT5G41120, AT5G41130, AT5G41140, AT5G41180, AT5G41190, AT5G41300, AT5G41310, AT5G41320, AT5G41330, AT5G41380, AT5G41400, AT5G41401, AT5G41420,
AT5G41430, AT5G41440, AT5G41460, AT5G41470, AT5G41494, AT5G41500, AT5G41505, AT5G41510, AT5G41530, AT5G41540, AT5G41550, AT5G41560, AT5G41590, AT5G41605, AT5G41612, AT5G41614, AT5G41620, AT5G41630, AT5G41660, AT5G41670, AT5G41685, AT5G41710, AT5G41730, AT5G41740, AT5G41750,
AT5G41755, AT5G41760, AT5G41770, AT5G41774, AT5G41800, AT5G41810, AT5G41830, AT5G41840, AT5G41850, AT5G41860, AT5G41890, AT5G41900, AT5G41920, AT5G41970, AT5G42000, AT5G42010, AT5G42050, AT5G42053, AT5G42070, AT5G42092, AT5G42140, AT5G42146, AT5G42150, AT5G42170, AT5G42210,
AT5G42220, AT5G42223, AT5G42232, AT5G42250, AT5G42265, AT5G42290, AT5G42310, AT5G42320, AT5G42360, AT5G42410, AT5G42420, AT5G42430, AT5G42440, AT5G42445, AT5G42450, AT5G42470, AT5G42490, AT5G42504, AT5G42560, AT5G42570, AT5G42591, AT5G42610, AT5G42620, AT5G42635, AT5G42640,
AT5G42645, AT5G42655, AT5G42660, AT5G42670, AT5G42690, AT5G42740, AT5G42760, AT5G42765, AT5G42770, AT5G42785, AT5G42825, AT5G42830, AT5G42840, AT5G42850, AT5G42860, AT5G42880, AT5G42895, AT5G42910, AT5G42930, AT5G42940, AT5G42950, AT5G42965, AT5G43020, AT5G43040, AT5G43066,
AT5G43120, AT5G43150, AT5G43175, AT5G43180, AT5G43210, AT5G43211, AT5G43240, AT5G43260, AT5G43310, AT5G43390, AT5G43400, AT5G43403, AT5G43410, AT5G43415, AT5G43420, AT5G43455, AT5G43460, AT5G43490, AT5G43520, AT5G43530, AT5G43535, AT5G43560, AT5G43570, AT5G43590, AT5G43620,
AT5G43660, AT5G43670, AT5G43680, AT5G43710, AT5G43720, AT5G43725, AT5G43745, AT5G43755, AT5G43800, AT5G43820, AT5G43830, AT5G43910, AT5G43920, AT5G43950, AT5G44000, AT5G44005, AT5G44010, AT5G44040, AT5G44050, AT5G44060, AT5G44065, AT5G44080, AT5G44150, AT5G44170, AT5G44220,
AT5G44250, AT5G44260, AT5G44270, AT5G44286, AT5G44290, AT5G44300, AT5G44310, AT5G44320, AT5G44330, AT5G44345, AT5G44350, AT5G44360, AT5G44375, AT5G44380, AT5G44390, AT5G44400, AT5G44410, AT5G44417, AT5G44418, AT5G44440, AT5G44450, AT5G44470, AT5G44500, AT5G44520, AT5G44530,
AT5G44540, AT5G44550, AT5G44562, AT5G44568, AT5G44572, AT5G44575, AT5G44578, AT5G44630, AT5G44690, AT5G44705, AT5G44710, AT5G44720, AT5G44730, AT5G44760, AT5G44820, AT5G44830, AT5G44920, AT5G44940, AT5G44960, AT5G44970, AT5G44973, AT5G44980, AT5G44990, AT5G45000, AT5G45020,
AT5G45030, AT5G45060, AT5G45095, AT5G45120, AT5G45170, AT5G45190, AT5G45200, AT5G45210, AT5G45220, AT5G45230, AT5G45240, AT5G45275, AT5G45276, AT5G45290, AT5G45310, AT5G45350, AT5G45410, AT5G45428, AT5G45440, AT5G45450, AT5G45460, AT5G45475, AT5G45480, AT5G45490, AT5G45500,
AT5G45530, AT5G45560, AT5G45570, AT5G45576, AT5G45580, AT5G45605, AT5G45620, AT5G45630, AT5G45640, AT5G45650, AT5G45660, AT5G45690, AT5G45720, AT5G45740, AT5G45790, AT5G45840, AT5G45850, AT5G45910, AT5G45920, AT5G45960, AT5G45973, AT5G45990, AT5G46013, AT5G46020, AT5G46040,
AT5G46070, AT5G46080, AT5G46090, AT5G46100, AT5G46105, AT5G46115, AT5G46130, AT5G46140, AT5G46150, AT5G46170, AT5G46190, AT5G46220, AT5G46230, AT5G46260, AT5G46270, AT5G46295, AT5G46310, AT5G46430, AT5G46440, AT5G46460, AT5G46510, AT5G46520, AT5G46530, AT5G46560, AT5G46580,
AT5G46595, AT5G46600, AT5G46610, AT5G46630, AT5G46645, AT5G46660, AT5G46670, AT5G46680, AT5G46710, AT5G46720, AT5G46730, AT5G46871, AT5G46874, AT5G46877, AT5G46890, AT5G46900, AT5G46910, AT5G46915, AT5G46920, AT5G46930, AT5G46960, AT5G46970, AT5G47000, AT5G47020, AT5G47030,
AT5G47050, AT5G47060, AT5G47070, AT5G47130, AT5G47150, AT5G47160, AT5G47210, AT5G47225, AT5G47250, AT5G47260, AT5G47290, AT5G47310, AT5G47340, AT5G47380, AT5G47390, AT5G47400, AT5G47420, AT5G47430, AT5G47435, AT5G47440, AT5G47455, AT5G47490, AT5G47510, AT5G47540, AT5G47570,
AT5G47620, AT5G47635, AT5G47690, AT5G47700, AT5G47710, AT5G47730, AT5G47740, AT5G47790, AT5G47860, AT5G47900, AT5G47920, AT5G47928, AT5G47930, AT5G47940, AT5G47950, AT5G47970, AT5G47980, AT5G48020, AT5G48050, AT5G48060, AT5G48110, AT5G48130, AT5G48175, AT5G48240, AT5G48270,
AT5G48310, AT5G48320, AT5G48340, AT5G48370, AT5G48420, AT5G48430, AT5G48460, AT5G48480, AT5G48490, AT5G48500, AT5G48510, AT5G48515, AT5G48530, AT5G48550, AT5G48560, AT5G48570, AT5G48575, AT5G48610, AT5G48620, AT5G48630, AT5G48650, AT5G48655, AT5G48675, AT5G48690, AT5G48710,
AT5G48730, AT5G48740, AT5G48770, AT5G48775, AT5G48790, AT5G48800, AT5G48830, AT5G48860, AT5G48940, AT5G48960, AT5G48990, AT5G49015, AT5G49040, AT5G49060, AT5G49090, AT5G49110, AT5G49120, AT5G49130, AT5G49138, AT5G49140, AT5G49170, AT5G49210, AT5G49215, AT5G49220, AT5G49320,
AT5G49370, AT5G49380, AT5G49390, AT5G49400, AT5G49410, AT5G49420, AT5G49430, AT5G49440, AT5G49465, AT5G49470, AT5G49525, AT5G49530, AT5G49540, AT5G49580, AT5G49610, AT5G49640, AT5G49665, AT5G49680, AT5G49690, AT5G49710, AT5G49790, AT5G49800, AT5G49840, AT5G49850, AT5G49860,
AT5G49870, AT5G49900, AT5G49945, AT5G49950, AT5G49960, AT5G49990, AT5G50010, AT5G50011, AT5G50012, AT5G50020, AT5G50090, AT5G50110, AT5G50111, AT5G50115, AT5G50120, AT5G50130, AT5G50136, AT5G50140, AT5G50150, AT5G50170, AT5G50175, AT5G50180, AT5G50220, AT5G50230, AT5G50270,
AT5G50290, AT5G50310, AT5G50335, AT5G50340, AT5G50345, AT5G50350, AT5G50360, AT5G50361, AT5G50370, AT5G50410, AT5G50423, AT5G50450, AT5G50460, AT5G50740, AT5G50760, AT5G50780, AT5G50805, AT5G50840, AT5G50860, AT5G50890, AT5G50915, AT5G50930, AT5G50940, AT5G50970, AT5G50990,
AT5G51000, AT5G51055, AT5G51080, AT5G51090, AT5G51110, AT5G51130, AT5G51140, AT5G51150, AT5G51160, AT5G51170, AT5G51180, AT5G51220, AT5G51250, AT5G51260, AT5G51270, AT5G51280, AT5G51310, AT5G51320, AT5G51340, AT5G51370, AT5G51380, AT5G51400, AT5G51420, AT5G51490, AT5G51500,
AT5G51510, AT5G51520, AT5G51530, AT5G51560, AT5G51570, AT5G51580, AT5G51590, AT5G51610, AT5G51630, AT5G51670, AT5G51680, AT5G51730, AT5G51740, AT5G51770, AT5G51780, AT5G51790, AT5G51795, AT5G51800, AT5G51830, AT5G51840, AT5G51880, AT5G51890, AT5G51910, AT5G51920, AT5G51950,
AT5G52010, AT5G52050, AT5G52055, AT5G52070, AT5G52080, AT5G52160, AT5G52220, AT5G52270, AT5G52272, AT5G52280, AT5G52355, AT5G52380, AT5G52390, AT5G52410, AT5G52415, AT5G52420, AT5G52430, AT5G52450, AT5G52530, AT5G52540, AT5G52580, AT5G52610, AT5G52650, AT5G52660, AT5G52680,
AT5G52690, AT5G52700, AT5G52760, AT5G52780, AT5G52800, AT5G52815, AT5G52820, AT5G52840, AT5G52850, AT5G52880, AT5G52882, AT5G52890, AT5G52940, AT5G52950, AT5G52980, AT5G52990, AT5G53020, AT5G53030, AT5G53048, AT5G53080, AT5G53090, AT5G53100, AT5G53140, AT5G53144, AT5G53150,
AT5G53205, AT5G53220, AT5G53240, AT5G53310, AT5G53330, AT5G53340, AT5G53360, AT5G53380, AT5G53410, AT5G53420, AT5G53440, AT5G53451, AT5G53480, AT5G53487, AT5G53490, AT5G53500, AT5G53540, AT5G53570, AT5G53592, AT5G53635, AT5G53650, AT5G53680, AT5G53720, AT5G53730, AT5G53750,
AT5G53770, AT5G53790, AT5G53800, AT5G53815, AT5G53820, AT5G53830, AT5G53850, AT5G53880, AT5G53895, AT5G53905, AT5G53910, AT5G53920, AT5G53930, AT5G53960, AT5G54010, AT5G54030, AT5G54064, AT5G54067, AT5G54090, AT5G54095, AT5G54100, AT5G54130, AT5G54145, AT5G54148, AT5G54165
